Organism: Danio rerio
Source: Alliance of Genome Resources disease annotations
Evidence codes: IEA electronic annotation

Associated genes (1):
- hnf1a (HNF1 homeobox a): implicated via orthology, IEA based on HNF1A (Hsa)

Disease: type 1 diabetes mellitus 20
A type 1 diabetes mellitus that has material basis in mutation of the HNF1A gene on chromosome 12q24.31.
Identifier: DOID:0110757
Synonyms: IDDM20; insulin-dependent diabetes mellitus 20; T1D20
Parent terms: is a type 1 diabetes mellitus
